Organism: Canis lupus familiaris
Source: Gene Ontology annotations
Aspect: molecular function
Evidence codes: IBA biological aspect of ancestor; IEA electronic annotation

Genes annotated directly: enables, IEA; IBA (15):
ANXA1, ANXA10, ANXA13, ANXA2, ANXA3, ANXA4, ANXA8L1, ANXA9, C2CD5, CPNE2, CPNE3, CPNE4, CPNE7, CPNE9, LOC100687983

Genes annotated directly: enables, IEA (17):
- SYT12 (synaptotagmin 12)
- SYT1 (synaptotagmin 1)
- ANXA6 (annexin A6)
- SYT5 (synaptotagmin 5)
- A0A8I3PQW5
- ANXA5 (annexin A5)
- ANXA11 (annexin A11)
- ANXA7 (annexin A7)
- DYSF (dysferlin)
- A0A8I3N425
- CLEC19A (C-type lectin domain containing 19A)
- A0A8I3S7N3
- A0A8I3N543
- CPNE8 (copine 8)
- SYT7 (synaptotagmin 7)
- CPNE5 (copine 5)
- A0A8I3P130

Genes annotated directly: enables, IBA; IEA (17):
- SYT8 (synaptotagmin 8)
- PLA2G4A (phospholipase A2 group IVA)
- SYT4 (synaptotagmin 4)
- ESYT3 (extended synaptotagmin 3)
- SYT3 (synaptotagmin 3)
- LOC489080
- SYT10 (synaptotagmin 10)
- SYT2 (synaptotagmin 2)
- PLA2G4E (phospholipase A2 group IVE)
- ESYT2 (extended synaptotagmin 2)
- ESYT1 (extended synaptotagmin 1)
- SYT11 (synaptotagmin 11)
- PLA2G4B (phospholipase A2, group IVB (cytosolic))
- SYT6 (synaptotagmin 6)
- PLA2G4F (phospholipase A2 group IVF)
- PLA2G4D (phospholipase A2 group IVD)
- SYT13 (synaptotagmin 13)

GO term: calcium-dependent phospholipid binding
Binding to a phospholipid, a class of lipids containing phosphoric acid as a mono- or diester, in the presence of calcium.
Identifier: GO:0005544
Parent terms: is a phospholipid binding
